# hsa-miR-132-5p

Organism: Homo sapiens
Source: ENCORI (starBase), predicted sites supported by Argonaute CLIP-seq

Targets (141):
ARHGAP44 CAPNS1 CRAT CALML4 MIA-RAB4B CPEB2 TRPM7 RAB4B BAHCC1 FSCN1 TFAM SAP130 CD68 SURF6 FASTK SLC39A14 FDFT1 MET DYNC1LI2 SIRPA PAFAH1B2 DNAJC5 WIZ CD93 RBM33
ENTPD6 SSTR1 IVD TSPAN14 EFEMP1 RRP36 PIK3R2 HK1 PKNOX1 PROSER3 GPX3 TP53INP1 SNX9 SEMA6B QSOX2 FUT1 ARHGAP8 ANKFY1 IGFBP5 OTUB1 RETSAT CDK18 CLN6 NPLOC4 RSF1
PPIL1 MAMSTR NLGN2 AR ARIH2 ZCCHC14 ZNF367 LY6K PRR14L C19orf25 NEK6 CLDN4 MYSM1 PDPN ALDH1A2 RAB35 POGK SNX29 CCDC117 ULK1 PKNOX2 RGMB DLG5 TNFAIP1 NR6A1
SCD STEAP2 UBP1 LSM14B TMEM192 ZDHHC8 STAU1 SACK1F TOR2A ADAR RNF214 KCTD2 MAFK MBNL3 SIKE1 SATB1 ELOVL5 CD276 CCT6A PDE2A MINDY2 MORF4L2 R3HDM4 SNX5 ANKRD13C
IGF2BP1 ELOVL1 SZRD1 SLC38A7 XIAP AC107871.1 CREB3L3 NR4A1 LIMD2 SSNA1 MBP PTPRE APLP2 FEM1A YWHAB CAMSAP1 MRTFA TAF8 CIZ1 IRX2 VPS37B FZD5 PRR5-ARHGAP8 PRKAR2A AC007192.1
PTK7 BSG SOAT1 DHCR24 SYNRG TBX2 STIP1 SCAMP3 CRTC3 PALLD PRPF40A FSTL3 PRKACA DLD SHPK ASPNAT
